Organism: Rattus norvegicus
Source: Rat Genome Database disease ontology annotations
Evidence codes: ISO sequence orthology

Genes annotated directly (1):
- Lpl (lipoprotein lipase): ISO from ClinVar PMID:25741868

Disease: Familial Hyperchylomicronemia Syndrome
Identifier: DOID:9002180
Synonyms: Hyperlipoproteinemia, type 1
Parent terms: is a familial lipoprotein lipase deficiency; is a syndrome
